GO term: starch binding
Species: Caenorhabditis elegans
Database: Gene Ontology annotations
Description: Binding to starch.
Identifier: GO:2001070
Parent terms: is a polysaccharide binding
Aspect: molecular function
Evidence codes: IEA electronic annotation

Genes annotated directly (2):
- gpcp-1 (Putative glycerophosphocholine phosphodiesterase GPCPD1 homolog 1): enables, IEA
- gpcp-2 (Putative glycerophosphocholine phosphodiesterase GPCPD1 homolog 2): enables, IEA
